regulation of inositol phosphate biosynthetic process
Homo sapiens, Harmonizome dataset GO Biological Process Annotations 2023

Any process that modulates the rate, frequency or extent of inositol phosphate biosynthesis. Inositol phosphate biosynthetic processes are the chemical reactions and pathways resulting in the formation of an inositol phosphate, 1,2,3,4,5,6-cyclohexanehexol, with one or more phosphate groups attached. (Gene Ontology, GO_0010919)

Link: http://amigo.geneontology.org/amigo/term/GO_0010919
Set type: biological process
Association: gene-biological process associations from curated gene annotations
Measurement: association by literature curation

Genes (7):
AVPR1B, CD244, PLEK, PTH, PTH1R, PTK2B, SNCA
